# male sex determination (GO:0030238)

Organism: Rattus norvegicus
Source: miEAA, GO Annotations indirect mature

microRNAs (3):
rno-miR-378a-3p, rno-miR-320-3p, rno-miR-101a-3p
